Organism: Saccharomyces cerevisiae S288C
Source: Gene Ontology annotations
Aspect: biological process
Evidence codes: IBA biological aspect of ancestor

Genes annotated directly (3):
- IDP2: involved in, IBA
- IDP1: involved in, IBA
- IDP3: involved in, IBA

Further genes annotated to more specific terms (20):
ALD4, ALD6, GND1, GND2, NPY1, NQM1, POS5, RKI1, RPE1, SOL1, SOL2, SOL3, SOL4, TAL1, TKL1, TKL2, UTR1, YEF1, YMR315W, ZWF1

GO term: NADP+ metabolic process
The chemical reactions and pathways involving nicotinamide adenine dinucleotide phosphate (NADP+), a coenzyme that interconverts with its reduced form, NADPH, in many redox and biosynthetic reactions.
Identifier: GO:0006739
Synonyms: NADP (oxidized) metabolic process; NADP (oxidized) metabolism; NADP (reduced) metabolic process; NADP (reduced) metabolism; NADP metabolic process; NADP metabolism
Parent terms: is a purine nucleotide metabolic process; is a nicotinamide nucleotide metabolic process
Child terms with annotated genes: NADPH regeneration (16); NADP+ biosynthetic process (3); NADP+ catabolic process (1)
